GeneRIF Biological Term Annotations
Organism: Homo sapiens
Source: Harmonizome
Statements describing functions of genes distilled from biomedical publications

phosphatasespecific: DUSP1, DUSP2, DUSP4, MAPK1
caveolin1egfr: CAV1, EGFR
fatdepot: CRHR1, CRHR2, TCF7L2, UCN3
glmn: CUL1, GLMN, RBX1
occlusioninduced: SMAD2, SMAD3
mir4865p: ARHGAP5, MIR486-1, MIR486-2, PIK3R1
dermatitisad: CCL27, FLG
hairhypotrichosis: KRT71, LIPH
viiactivating: HABP2, PSAP, TFPI
cd11ccd18: C4BPB, ICAM4, ITGAM, ITGAX, ITGB2, VCAM1
hip1hip1r: HIP1, HIP1R
substratefree: HMOX1, TNPO1
egfrikkalphabetanfkappab: EGFR, NFKB1
cacna2d1: CACNA2D1, CACNB2, SCN5A
acyltransferase1: ACAT1, DGAT1, TGFB1
tissuenonspecific: ALPL, ALPP
genomestabilizing: MOS, TP53
cdcd25: CD4, IL2RA
cdc2cdk1: CDK1, RPTOR
rtn3nogo: BACE1, RTN3, RTN4
agebmimatched: CRP, NPPB
phosphorylationrecognition: AKT1, FOXO3
cdc6atr: ATR, CDC6
cellsmediated: CTNNB1, PLCG2, SPP1
migrationreview: P2RY2, PARD3
inducedapoptosis: BCL2, MAD2L1, TNF
arginineglutamate: CLASP2, FFAR1, MAPRE1
progressionreview: FOXM1, HLA-G, TRPV6
egfrp53: CDK4, EGFR, TP53
oligodendrocyterelated: CNP, PLP1
